# transepithelial chloride transport

Organism: Xenopus tropicalis
Source: Gene Ontology annotations
Aspect: biological process
Evidence codes: IBA biological aspect of ancestor; IEA electronic annotation

The directed movement of chloride ions from one side of an epithelium to the other.

Genes annotated directly (1):
- clcn7 (chloride channel, voltage-sensitive 7): involved in, IBA

Genes annotated directly: acts upstream of or within, IEA (4):
- LOC100489852 (P2Y purinoceptor 2)
- LOC116406441 (P2Y purinoceptor 2-like)
- p2ry2 (purinergic receptor P2Y, G-protein coupled, 2)
- p2ry4 (pyrimidinergic receptor P2Y, G-protein coupled, 4)

Identifier: GO:0030321
Parent terms: is a chloride transport; is a transepithelial transport
